# L-ascorbate:sodium symporter activity

Organism: Rattus norvegicus
Source: Gene Ontology annotations
Aspect: molecular function
Evidence codes: IBA biological aspect of ancestor; IDA direct assay; IEA electronic annotation; IMP mutant phenotype; ISO sequence orthology; ISS sequence or structural similarity; TAS traceable author statement

Enables the transfer of a solute or solutes from one side of a membrane to the other according to the reaction: L-ascorbate(out) + Na+(out) = L-ascorbate(in) + Na+(in).

Genes annotated directly (2):
- Slc23a1 (solute carrier family 23 member 1): enables, IDA PMID:10331392; ISS; IBA; ISO
- Slc23a2 (solute carrier family 23 member 2): enables, IDA PMID:10331392; IMP PMID:10331392; TAS PMID:10331392; ISS; 3 more

Shown not to apply (1):
- Slc23a1 : enables, ISO

Identifier: GO:0008520
Parent terms: is a organic acid:sodium symporter activity; is a carbohydrate:monoatomic cation symporter activity; is a monosaccharide transmembrane transporter activity; is a carboxylic acid transmembrane transporter activity
